Organism: Homo sapiens
Source: ChEA3 tissue library, fibroblast
Content: genes co-expressed with the factor in samples of this tissue

Co-expressed genes (300):
YWHAQP5, MEFV, PRR27, TLR10, RP11-346I3.2, SH2D3A, CCDC30, TNFSF14, PYHIN1, VSIG1, IKZF3, SPATA6L, IQANK1, SACK1F, RP11-307A17.2, ACTR3C, NLRP12, CDC20B, C2orf92, SPN, ONECUT3, RNF125, RP11-147I3.1, PCDHB9, FAM221A,
ABHD1, CTCFL, DNAAF1, RP11-365F18.3, C2orf81, LY6G5B, RP1L1, NIBAN3, TERB1, GNG4, ANKLE1, MAST1, GGT6, NOS1, CCDC69, QTRT2, PRRG4, PCDHA4, RPS6KA5, C4BPB, LINC02210, PNLIPP1, ADGRG2, RP5-1000K24.2, CLEC7A,
ENOSF1, AGBL4, MDM4, DISP2, FAM227A, POLR2J3, PTCHD1, ASB18, DCDC1, KCNB1, SLFN12L, CCDC122, ZNF785, MPV17L, CARD14, TLCD3B, AGXT, TCF23, PCDH11Y, HMGB1P39, GATD1, ACOXL, MYLK3, ASTN2, CA5A,
BEND2, ZBTB3, KCNN1, KCNJ5, HRH4, ARL11, ZNF157, ATCAY, GOLGA2P5, PDE6A, RASSF6, RNFT2, RPAP2, SCAI, TASL, CYP1A2, RP11-231P20.2, IAPP, RP11-1023L17.1, SIDT1, LILRA2, ZNF587, MTND4P35, PRR19, STMND1,
GYG2P1, SLC19A3, CTC-281F24.3, EYS, TSLIG3C, TRIM73, CYP46A1, CCDC88B, HELB, ABHD18, ZNF793, GFOD2, LRRC74BNL, PCDH11X, CTD-3088G3.8, CR1, IYD, ZFP14, ZNF843, MCF2L2, SERPINA10, NCMAP, PKD1L2, RP11-153M7.3, ZNF8,
MDS2, MAP4K1, VWA5B1, PTPN7, CEACAM22P, CCDC27, RP11-153I24.5, ZNF169, ZNF215, CHST6, ARHGAP8, RP11-339B9.1, PCDHGA8, EPB41L4A, KIAA1958, HAMP, RP11-270M14.1, RP11-586D19.1, OCLN, NR1I3, NMNAT1, FRRS1L, ATP10B, AC156455.2, CYP27C1,
MRLN, CASP10, ACAP1, SYTL1, WNT9B, ELOCP33, PSPN, ARHGAP42P5, ARFGEF3, ACOT11, NCR1, BICDL1, ZNF665, IL2RG, G6PC1, ZNF788P, L2HGDH, ZNF789, GLIPR1L2, SLC13A5, ANKRD16, SYDE2, KLRD1, PLEKHH1, RASSF9,
SYNE4, TMEM105, MAB21L3, ZNF814, KIR3DX1, PBOV1, ATP1A4, GP2, RPS6KL1, PGM5P2, LINC03042, XKR5, CFAP97D1, ECT2L, HINFP, HPSE, ZNF382, CFAP221, SLC14A2, PDXDC2P, PLEKHD1, TTYH1, BNIP3P28, OPRD1, RP11-809N15.3,
SEC14L4, PLIN5, DOC2A, RPL12P20, RP11-74M13.4, CEP76, HLA-DQB1, SFXN2, CFAP69, GATAD1, DGKB, AC110926.4, MTND2P12, LAIR1, CCDC125, KLF8, INTU, C5AR1, FOXH1, OR4A14P, DOCK8-AS1, FAM153B, VSTM1, SDR42E1, WDR73,
AARD, SLC47A2, ITGA2B, HRK, CTD-2554C21.2, TMEM266, NIM1K, ABCA13, ZNF674, ZNF396, RP13-198D9.4, LRIG2, SLC47A1, HCAR1, CACNG8, TBC1D30, HSH2D, UBE2Q2P1, AC016712.1, ZNF154, PCDHA9, CDH26, SLC30A2, GMEB1, PCDHA10,
CFAP107, ATP6V0A2, FCAR, VAV1, SLCO1A2, MYO1F, Z97634.3, TIAM2, NLRP8, ANKRD45, CACNB4, TMC7, SULT2A1, RASGRP3, RSPH10B, RSPH10B2, CCDC57, ZNF713, ZNF556, RAB11FIP4, PLCXD1, LYZ, COL28A1, RASGRP4, RP11-382D8.5,
SPATA21, LRRD1, AGO4, ELMO1, IGSF6, PLPP2, POU2AF1, TMEM192, CLEC3A, FAM47E, ATXN2, SYNJ2BP, ZC3H12D, CD300LG, RP11-551L14.4, ARHGAP15, PAXIP1, CXCR2, CATSPERG, NEIL1, FAM135A, REXO1L1P, ZNF675, TNFRSF9, APOBEC3A

Transcription factor: L3MBTL1 (L3MBTL histone methyl-lysine binding protein 1)
